Phenotype: increased blood urea nitrogen level
Species: Mus musculus
Database: Mouse Genome Informatics, Mammalian Phenotype annotations of single-gene genotypes
Description: high circulating concentration of nitrogen, in the form of urea; commonly used to measure renal function
Identifier: MP:0005565
Synonyms: increased BUN
Parent terms: is a abnormal blood urea nitrogen level; is a uremia; is a increased circulating urea level

Genes whose perturbation gives this phenotype (302):
- 4931429L15Rik: 4931429L15Rik<tm1a(EUCOMM)Wtsi>/4931429L15Rik<tm1a(EUCOMM)Wtsi>
- Abcc5: Abcc5<em1(IMPC)H>/Abcc5<em1(IMPC)H>
- Acbd5: Acbd5<tm1b(EUCOMM)Wtsi>/Acbd5<tm1b(EUCOMM)Wtsi>
- Ace (angiotensin I converting enzyme): Ace<tm1Mcf>/Ace<tm1Mcf> PMID:8598926
- Acox3: Acox3<em1(IMPC)J>/Acox3<em1(IMPC)J>
- Adcy6: Adcy6<tm1.1(KOMP)Vlcg>/Adcy6<tm1.1(KOMP)Vlcg>
- Adipor1: Adipor1<tm1b(EUCOMM)Hmgu>/Adipor1<tm1b(EUCOMM)Hmgu>
- Agtr1a: Agtr1a<tm1Ecl>/Agtr1a<tm1Ecl> PMID:17607364
- Angptl1: Angptl1<tm4b(KOMP)Wtsi>/Angptl1<tm4b(KOMP)Wtsi>
- Ank1: Ank1<ity16>/Ank1<ity16> PMID:23390527
- anx (anorexia): anx/anx PMID:6595305
- App: App<tm1b(KOMP)Wtsi>/App<+>
- Aprt: Aprt<tm1Jat>/Aprt<tm1Jat> PMID:9689017
- Aqp11: Aqp11<tm1Lex>/Aqp11<tm1Lex> PMID:16107722; Aqp11<sjds>/Aqp11<sjds> PMID:18701606; Aqp11<sjds>/Aqp11<tm1Lex> PMID:18701606; 1 more
- Aqp2: Aqp2<tm1Ask>/Aqp2<tm1Ask> PMID:11035038; Aqp2<tm1.1Ask>/Aqp2<tm1.1Ask> PMID:11035038; Aqp2<cph>/Aqp2<cph> PMID:16641094; 1 more
- Aqp3 (aquaporin 3): Aqp3<tm2b(EUCOMM)Wtsi>/Aqp3<tm2b(EUCOMM)Wtsi>
- Ar: Ar<tm4(AR)Dmr>/Y PMID:16981011
- Arhgdia (Rho GDP dissociation inhibitor alpha): Arhgdia<tm1Ytk>/Arhgdia<tm1Ytk> PMID:10498891
- Arid5b: Arid5b<Gt(ROSA)75Sor>/Arid5b<Gt(ROSA)75Sor> PMID:17143286
- Arl8b: Arl8b<tm1.1(NCOM)Mfgc>/Arl8b<+>
- Arv1: Arv1<tm1.2Geno>/Arv1<tm1.2Geno> PMID:29491146
- Asah1: Asah1<tm1.2Geno>/Asah1<tm1.2Geno> PMID:29908121
- Atp5mg: Atp5mg<tm1b(EUCOMM)Hmgu>/Atp5mg<+>
- Atp5mk: Atp5mk<tm1b(EUCOMM)Wtsi>/Atp5mk<tm1b(EUCOMM)Wtsi>
- Atp6v0a4: Atp6v0a4<tm1.1Fekf>/Atp6v0a4<tm1.1Fekf> PMID:22872862
- Atp8a1: Atp8a1<tm1a(EUCOMM)Wtsi>/Atp8a1<tm1a(EUCOMM)Wtsi>
- Baz2a: Baz2a<em1(IMPC)Tcp>/Baz2a<em1(IMPC)Tcp>
- Bbs4: Bbs4<Gt1Nk>/Bbs4<Gt1Nk> PMID:16794820
- Bcl2: Bcl2<tm1Sjk>/Bcl2<tm1Sjk> PMID:7840250; Bcl2<tm1Mpin>/Bcl2<tm1Mpin> PMID:8755480
- Bcl2l11: Bcl2l11<tm1.1Ast>/Bcl2l11<tm1.1Ast> PMID:10576740
- Bcr: Bcr<tm1Hkp>/Bcr<tm1Hkp> PMID:7889565
- Bdkrb2: Bdkrb2<tm1Jfh>/Bdkrb2<tm1Jfh> PMID:17452647
- Bhlhe40: Bhlhe40<tm1b(KOMP)Wtsi>/Bhlhe40<tm1b(KOMP)Wtsi>
- Bicc1 (BicC family RNA binding protein 1): Bicc1<jcpk-bpk>/Bicc1<jcpk-bpk> PMID:8476712; Bicc1<m1Btlr>/Bicc1<m1Btlr>
- Bicral: Bicral<em1(IMPC)J>/Bicral<em1(IMPC)J>
- Bmal1: Bmal1<tm1Bra>/Bmal1<tm1Bra> PMID:16944268
- bpck: bpck/bpck PMID:19211713
- C1galt1: C1galt1<ptl1>/C1galt1<ptl1> PMID:17062753
- C1ql3: C1ql3<em1(IMPC)H>/C1ql3<em1(IMPC)H>
- Camk1d: Camk1d<em1(IMPC)Mbp>/Camk1d<em1(IMPC)Mbp>
- Camkmt: Camkmt<tm1b(EUCOMM)Wtsi>/Camkmt<tm1b(EUCOMM)Wtsi>
- Cav1: Cav1<tm1Mls>/Cav1<tm1Mls> PMID:22326219
- Cblif: Cblif<tm1a(KOMP)Wtsi>/Cblif<tm1a(KOMP)Wtsi> PMID:27329747
- Cbx6: Cbx6<tm1a(EUCOMM)Wtsi>/Cbx6<tm1a(EUCOMM)Wtsi>
- Ccdc92: Ccdc92<tm1a(KOMP)Mbp>/Ccdc92<tm1a(KOMP)Mbp>
- Ccr1: Ccr1<tm1Cge>/Ccr1<tm1Cge> PMID:10587518
- Cd1d1: Cd1d1<tm1Luc>/Cd1d1<tm1Luc> PMID:12902521
- Cd2ap: Cd2ap<tm1Shaw>/Cd2ap<tm1Shaw> PMID:10514378; Cd2ap<em1Irgu>/Cd2ap<em1Irgu> PMID:30612599
- Cdkn2aip: Cdkn2aip<em1(IMPC)J>/Cdkn2aip<em1(IMPC)J>
- Cfap61: Cfap61<tm2a(EUCOMM)Wtsi>/Cfap61<tm2a(EUCOMM)Wtsi>
- Cfh: Cfh<tm1.1Song>/Cfh<tm1.1Song> PMID:28057640
- Cgnl1: Cgnl1<em1(IMPC)Mbp>/Cgnl1<em1(IMPC)Mbp>
- Chchd10: Chchd10<em1(IMPC)H>/Chchd10<em1(IMPC)H>
- Chd7: Chd7<Whi>/Chd7<+> PMID:36232804
- chohr3: chohr3/chohr3 PMID:15342683
- Cimip2b: Cimip2b<tm1(KOMP)Wtsi>/Cimip2b<tm1(KOMP)Wtsi>
- Clcnkb: Clcnkb<em1(IMPC)Mbp>/Clcnkb<em1(IMPC)Mbp>
- Cldn11: Cldn11<em1(IMPC)H>/Cldn11<em1(IMPC)H>
- Cldn2: Cldn2<tm1Lex>/Y PMID:27214555
- Cldn7: Cldn7<tm1Yche>/Cldn7<tm1Yche> PMID:19759267
- Col4a1: Col4a1<tm1.1Ics>/Col4a1<tm1.1Ics> PMID:26260163
- Col4a3: Col4a3<tm1Jhm>/Col4a3<tm1Jhm> PMID:8947561; Col4a3<tm1Dec>/Col4a3<tm1Dec> PMID:8956999; Col4a3<tm1Dec>/Col4a3<tm1Dec> PMID:20197625
- Col4a4: Col4a4<m1Btlr>/Col4a4<m1Btlr> PMID:21196518; Col4a4<m1H>/Col4a4<m1H> PMID:31892712
- Col4a5: Col4a5<tm1Yseg>/Col4a5<+> PMID:15153557; Col4a5<tm1Yseg>/Y PMID:15153557; Col4a5<tm1b(EUCOMM)Wtsi>/Y; 2 more
- Cr1l: Cr1l<tm1Hmo>/Cr1l<+> PMID:16444293
- Crybg1: Crybg1<tm1b(KOMP)Wtsi>/Crybg1<+>
- Cth: Cth<tm1Iish>/Cth<tm1Iish> PMID:20566639
- Cttnbp2nl: Cttnbp2nl<em1(IMPC)J>/Cttnbp2nl<em1(IMPC)J>
- Cul9: Cul9<em1(IMPC)Ccpcz>/Cul9<em1(IMPC)Ccpcz>
- Cybb: Cybb<tm1Din>/Cybb<tm1Din> PMID:27096368
- Cyp17a1: Cyp17a1<tm1b(EUCOMM)Wtsi>/Cyp17a1<tm1b(EUCOMM)Wtsi>
- Cyp19a1: Cyp19a1<tm1b(EUCOMM)Hmgu>/Cyp19a1<tm1b(EUCOMM)Hmgu>
- Cys1: Cys1<cpk>/Cys1<cpk> PMID:3404974; Cys1<cpk>/Cys1<cpk> PMID:6624875; Cys1<cpk>/Cys1<cpk> PMID:8800407; 2 more
- D7Ertd443e: D7Ertd443e<tm2a(KOMP)Wtsi>/D7Ertd443e<tm2a(KOMP)Wtsi>
- Daam1: Daam1<tm1b(EUCOMM)Hmgu>/Daam1<+>
- Dcaf8: Dcaf8<em1(IMPC)Ccpcz>/Dcaf8<em1(IMPC)Ccpcz>
- Diaph1: Diaph1<em1(IMPC)Rbrc>/Diaph1<em1(IMPC)Rbrc>
- Dlg5: Dlg5<tm1Vv>/Dlg5<tm1Vv> PMID:17765678
- Dlgap4: Dlgap4<tm1b(KOMP)Wtsi>/Dlgap4<+>
- Dnah5: Dnah5<tm1b(KOMP)Wtsi>/Dnah5<+>
- Dnase1l2: Dnase1l2<tm1.1(KOMP)Wtsi>/Dnase1l2<tm1.1(KOMP)Wtsi>
- Dop1b (DOP1 leucine zipper like protein B): Dop1b<tm1a(EUCOMM)Wtsi>/Dop1b<tm1a(EUCOMM)Wtsi>
- Dph6: Dph6<tm1a(KOMP)Wtsi>/Dph6<tm1a(KOMP)Wtsi>
- Dscc1: Dscc1<tm1a(KOMP)Wtsi>/Dscc1<tm1a(KOMP)Wtsi>
- Duoxa2: Duoxa2<tm1b(KOMP)Wtsi>/Duoxa2<tm1b(KOMP)Wtsi>
- Dusp1: Dusp1<tm1Brv>/Dusp1<tm1Brv> PMID:16380513
- Edn2: Edn2<tm1Ywa>/Edn2<tm1Ywa> PMID:23676500
- Egfr: Egfr<tm1Mag>/Egfr<tm1Mag> PMID:7618084
- Elmod1 (ELMO/CED-12 domain containing 1): Elmod1<tm1b(EUCOMM)Hmgu>/Elmod1<tm1b(EUCOMM)Hmgu>; Elmod1<tm1a(EUCOMM)Hmgu>/Elmod1<tm1a(EUCOMM)Hmgu>
- Ermn: Ermn<em1(IMPC)H>/Ermn<em1(IMPC)H>
- Eya1: Eya1<bor>/Eya1<bor> PMID:10072433
- Fads6: Fads6<tm1b(EUCOMM)Wtsi>/Fads6<tm1b(EUCOMM)Wtsi>
- Fam72a (family with sequence similarity 72, member A): Fam72a<tm1.1(KOMP)Vlcg>/Fam72a<tm1.1(KOMP)Vlcg>
- Fan1 (FANCD2/FANCI-associated nuclease 1): Fan1<tm1a(KOMP)Wtsi>/Fan1<tm1a(KOMP)Wtsi> PMID:27026368
- Fas: Fas<lpr>/Fas<lpr> PMID:16365433; Fas<lpr>/Fas<lpr> PMID:9472669
- Fbln7: Fbln7<tm1.1Hiya>/Fbln7<tm1.1Hiya> PMID:29730503
- Fbxw8: Fbxw8<tm1b(EUCOMM)Hmgu>/Fbxw8<+>
- Fgf20: Fgf20<em1(IMPC)Ccpcz>/Fgf20<em1(IMPC)Ccpcz>
- Fgf23: Fgf23<tm1Blan>/Fgf23<tm1Blan> PMID:17123805
- Ficd: Ficd<tm1b(EUCOMM)Hmgu>/Ficd<tm1b(EUCOMM)Hmgu>
- Galnt11: Galnt11<tm1Kgth>/Galnt11<tm1Kgth> PMID:31740596
- Gcgr: Gcgr<tm1.1(KOMP)Vlcg>/Gcgr<tm1.1(KOMP)Vlcg>
- Gckr: Gckr<em1(IMPC)H>/Gckr<em1(IMPC)H>
- Gcnt2: Gcnt2<tm1Tmu>/Gcnt2<tm1Tmu> PMID:16107727
- Gimap6 (GTPase, IMAP family member 6): Gimap6<tm1b(KOMP)Wtsi>/Gimap6<tm1b(KOMP)Wtsi>
- Glis2: Glis2<tm1Amj>/Glis2<tm1Amj> PMID:18227149
- Gm2a: Gm2a<em1(IMPC)H>/Gm2a<em1(IMPC)H>
- Gmppa (GDP-mannose pyrophosphorylase A): Gmppa<em1(IMPC)Tcp>/Gmppa<em1(IMPC)Tcp>
- Gnao1: Gnao1<tm1b(EUCOMM)Hmgu>/Gnao1<+>
- Gne: Gne<tm1Dar>/Gne<tm1Dar> PMID:17549255
- Gpr176 (G protein-coupled receptor 176): Gpr176<tm1b(EUCOMM)Hmgu>/Gpr176<tm1b(EUCOMM)Hmgu>
- Gria1: Gria1<tm1Lex>/Gria1<tm1Lex>; Gria1<em1(IMPC)H>/Gria1<em1(IMPC)H>
- Hadha: Hadha<tm1Jib>/Hadha<tm1Jib> PMID:11390422
- Hap1: Hap1<tm1b(KOMP)Wtsi>/Hap1<+>
- Hddc2: Hddc2<em1(IMPC)H>/Hddc2<em1(IMPC)H>
- Hgsnat: Hgsnat<tm1a(EUCOMM)Wtsi>/Hgsnat<tm1a(EUCOMM)Wtsi> PMID:27491071
- Hmox1: Hmox1<tm1Poss>/Hmox1<tm1Poss> PMID:10807584
- Hnrnpd: Hnrnpd<tm1Rjsc>/Hnrnpd<tm1Rjsc> PMID:17085481
- Hspa4l: Hspa4l<tm1Imad>/Hspa4l<tm1Imad> PMID:16923965
- Htr3a: Htr3a<tm1Ckn>/Htr3a<tm1Ckn> PMID:15201326
- Htr4: Htr4<tm1Dgen>/Htr4<tm1Dgen>
- Ift80: Ift80<tm1a(KOMP)Wtsi>/Ift80<tm1a(KOMP)Wtsi>
- Invs: Invs<inv>/Invs<inv> PMID:15213262
- Ism1: Ism1<em1(IMPC)Ccpcz>/Ism1<em1(IMPC)Ccpcz>
- Itch: Itch<tm1b(EUCOMM)Hmgu>/Itch<tm1b(EUCOMM)Hmgu>
- KAL003: KAL003/KAL003 PMID:19505327
- KAL004: KAL004/KAL004 PMID:19505327
- KAL006: KAL006/KAL006<+> PMID:19505327
- KAL007: KAL007/KAL007 PMID:19505327
- kavh: kavh/kavh PMID:25834070
- Kcne1: Kcne1<tm1b(EUCOMM)Hmgu>/Kcne1<tm1b(EUCOMM)Hmgu>
- Kcnq3: Kcnq3<em1(IMPC)H>/Kcnq3<em1(IMPC)H>
- Kctd1: Kctd1<em1(IMPC)J>/Kctd1<em1(IMPC)J>; Kctd1<Mhdahst014>/Kctd1<+> PMID:28818080
- Kctd15: Kctd15<tm1b(EUCOMM)Wtsi>/Kctd15<+>
- Kics2: Kics2<tm1b(KOMP)Wtsi>/Kics2<tm1b(KOMP)Wtsi>
- Kiss1r: Kiss1r<tm1.1Lex>/Kiss1r<tm1.1Lex> PMID:22067321
- Krt32: Krt32<em1(IMPC)Kmpc>/Krt32<em1(IMPC)Kmpc>
- Lama5: Lama5<tm3Jhm>/Lama5<tm3Jhm> PMID:16790509; Lama5<mpc205H>/Lama5<mpc205H> PMID:27534441
- Lat: Lat<tm1.1Mal>/Lat<tm1.1Mal> PMID:16887989
- Lep: Lep<ob>/Lep<ob> PMID:20634301
- Lepr: Lepr<db>/Lepr<db> PMID:36863097
- Lin7c: Lin7c<tm1Dsb>/Lin7c<tm1Dsb> PMID:17923534
- Lmod3: Lmod3<em1(IMPC)Mbp>/Lmod3<+>
- Lonrf2: Lonrf2<em2(IMPC)H>/Lonrf2<em2(IMPC)H>
- Lrba: Lrba<em1(IMPC)Wtsi>/Lrba<em1(IMPC)Wtsi>
- Lsm8: Lsm8<em1(IMPC)Mbp>/Lsm8<+>
- Ltbp1: Ltbp1<tm1a(EUCOMM)Wtsi>/Ltbp1<tm1a(EUCOMM)Wtsi>
- Lyn (Lyn proto-oncogene, Src family tyrosine kinase): Lyn<tm1b(EUCOMM)Hmgu>/Lyn<tm1b(EUCOMM)Hmgu>
- Lypd3 (Ly6/Plaur domain containing 3): Lypd3<tm1.1(KOMP)Vlcg>/Lypd3<+>
- Lypd6b: Lypd6b<tm1b(KOMP)Wtsi>/Lypd6b<tm1b(KOMP)Wtsi>
- Macrod2: Macrod2<tm1.1(KOMP)Vlcg>/Macrod2<tm1.1(KOMP)Vlcg>
- Magi2: Magi2<tm1Key>/Magi2<tm1Key> PMID:25271328
- Mapkbp1: Mapkbp1<tm1b(EUCOMM)Hmgu>/Mapkbp1<tm1b(EUCOMM)Hmgu>
- Mgmt: Mgmt<tm1b(EUCOMM)Wtsi>/Mgmt<tm1b(EUCOMM)Wtsi>
- Mmut: Mmut<tm1Pai>/Mmut<tm1.1Mrb> PMID:27519416
- Mocos: Mocos<em2(IMPC)Ics>/Mocos<em2(IMPC)Ics> PMID:35372998
- mpc107H: mpc107H/mpc107H PMID:27534441
- mpc256H: mpc256H/mpc256H PMID:27534441
- Mpv17: Mpv17/Mpv17 PMID:1696177; Mpv17<em1(IMPC)J>/Mpv17<em1(IMPC)J>
- Mtarc1: Mtarc1<em1(IMPC)H>/Mtarc1<em1(IMPC)H>
- Mtmr2: Mtmr2<em1(IMPC)Hmgu>/Mtmr2<em1(IMPC)Hmgu>
- Myl12b: Myl12b<tm1a(EUCOMM)Wtsi>/Myl12b<tm1a(EUCOMM)Wtsi>
- Myo1e: Myo1e<tm1.1Flv>/Myo1e<tm1.1Flv> PMID:19005011
- Myo7a: Myo7a<tm1a(EUCOMM)Wtsi>/Myo7a<tm1a(EUCOMM)Wtsi>
- Nanos2 (nanos C2HC-type zinc finger 2): Nanos2<em1(IMPC)Bay>/Nanos2<em1(IMPC)Bay>
- Ncald: Ncald<tm1.1(KOMP)Vlcg>/Ncald<tm1.1(KOMP)Vlcg>
- Ndrg4 (N-myc downstream regulated gene 4): Ndrg4<tm1b(KOMP)Wtsi>/Ndrg4<tm1b(KOMP)Wtsi>
- Nek1: Nek1<kat-2J>/Nek1<kat-2J> PMID:10589692
- Neu2: Neu2<em1Kyp>/Neu2<em1Kyp> PMID:35217678
- Nexmif: Nexmif<em1(IMPC)Tcp>/Y
- Nos3 (nitric oxide synthase 3, endothelial cell): Nos3<tm1Unc>/Nos3<tm1Unc> PMID:19036847; Nos3<em1(IMPC)Mbp>/Nos3<em1(IMPC)Mbp>
- Nphp3: Nphp3<pcy>/Nphp3<pcy> PMID:3712587; Nphp3<pcy>/Nphp3<pcy> PMID:1883968; Nphp3<pol>/Nphp3<pol>
- Nphs2: Nphs2<tm1Antc>/Nphs2<tm1Antc> PMID:14701729; Nphs2<tm2.1Antc>/Nphs2<tm2.1Antc> PMID:18288100
- Nrxn2: Nrxn2<em1(IMPC)H>/Nrxn2<em1(IMPC)H>
- Nt5dc2: Nt5dc2<em1(IMPC)J>/Nt5dc2<em1(IMPC)J>
- Nudcd3: Nudcd3<em1(IMPC)Wtsi>/Nudcd3<em1(IMPC)Wtsi>
- Nup155 (nucleoporin 155): Nup155<em1(IMPC)Mbp>/Nup155<+>
- Os: Os/Os<+> PMID:8430831
- Pak1: Pak1<tm1b(EUCOMM)Hmgu>/Pak1<tm1b(EUCOMM)Hmgu>
- Pck1: Pck1<tm1Rwh>/Pck1<tm1Rwh> PMID:16300682
- Pcmt1: Pcmt1<tm1Shs>/Pcmt1<tm1Shs> PMID:9482793
- Pdcd6ip: Pdcd6ip<em1(IMPC)Mbp>/Pdcd6ip<em1(IMPC)Mbp>; Pdcd6ip<em1(IMPC)Hmgu>/Pdcd6ip<em1(IMPC)Hmgu>
- Pde7b: Pde7b<em1(IMPC)Mbp>/Pde7b<em1(IMPC)Mbp>
- Pdzd8: Pdzd8<tm1b(EUCOMM)Wtsi>/Pdzd8<+>
- Phb1 (prohibitin 1): Phb1<em1(IMPC)H>/Phb1<+>
- Pik3c2a: Pik3c2a<Gt(OST288105)Lex>/Pik3c2a<Gt(OST288105)Lex> PMID:20974805
- Pilra: Pilra<tm1Osb>/Pilra<tm1Osb> PMID:23142774
- Pkd1: Pkd1<tm1Hung>/Pkd1<tm1Hung> PMID:16400024; Pkd1<tm1.1Fqi>/Pkd1<tm1.1Fqi> PMID:18003909; Pkd1<tm1.1Fqi>/Pkd1<tm1.1Fqi> PMID:23236168; 2 more
- Pkd2: Pkd2<tm1Som>/Pkd2<tm2Som> PMID:10615132
- Pkd2l2 (polycystic kidney disease 2-like 2): Pkd2l2<tm1b(EUCOMM)Wtsi>/Pkd2l2<tm1b(EUCOMM)Wtsi>
- Pkig: Pkig<tm1b(EUCOMM)Hmgu>/Pkig<tm1b(EUCOMM)Hmgu>
- Pmm2: Pmm2<tm1b(EUCOMM)Hmgu>/Pmm2<+>
- Pou2af3: Pou2af3<tm1b(NCOM)Mfgc>/Pou2af3<tm1b(NCOM)Mfgc>
- Pou3f3: Pou3f3<tm1Tno>/Pou3f3<tm1Tno> PMID:12925600; Pou3f3<urehr2>/Pou3f3<urehr2> PMID:17264314
- Ppia: Ppia<em1(IMPC)Mbp>/Ppia<em1(IMPC)Mbp>
- Ppp2r5c: Ppp2r5c<em1(IMPC)Mbp>/Ppp2r5c<em1(IMPC)Mbp>
- Ppp3ca: Ppp3ca<tm1Jse>/Ppp3ca<tm1Jse> PMID:16735444
- Ppt2: Ppt2<tm2b(KOMP)Wtsi>/Ppt2<tm2b(KOMP)Wtsi>
- Prkra: Prkra<em1(IMPC)H>/Prkra<em1(IMPC)H>
- Psg25: Psg25<em1(IMPC)Wtsi>/Psg25<em1(IMPC)Wtsi>
- Ptgis: Ptgis<tm1Tada>/Ptgis<tm1Tada> PMID:12403673
- Ptgs2: Ptgs2<tm1Jed>/Ptgs2<tm1Jed> PMID:7477380; Ptgs2<tm1Unc>/Ptgs2<tm1Unc> PMID:12428686; Ptgs2<tm1Jed>/Ptgs2<tm1Jed> PMID:11115063; 4 more
- Pthlh: Pthlh<tm1a(KOMP)Wtsi>/Pthlh<+>
- Pttg1ip (pituitary tumor-transforming 1 interacting protein): Pttg1ip<em1(IMPC)H>/Pttg1ip<em1(IMPC)H>
- Pwwp3a: Pwwp3a<em1(IMPC)Tcp>/Pwwp3a<em1(IMPC)Tcp>
- Pycr2: Pycr2<m1J>/Pycr2<m1J> PMID:33734376
- Rabgap1: Rabgap1<tm1b(EUCOMM)Hmgu>/Rabgap1<tm1b(EUCOMM)Hmgu>
- Ren1: Ren1<tm3Gom>/Ren1<tm3Gom> PMID:14563659; Ren1<tm1Tkh>/Ren1<tm1Tkh> PMID:15563565
- Retreg3 (reticulophagy regulator family member 3): Retreg3<tm2b(EUCOMM)Wtsi>/Retreg3<tm2b(EUCOMM)Wtsi>
- Rgsc1663: Rgsc1663/Rgsc1663<+>
- Rgsc172: Rgsc172/Rgsc172<+>
- Rhou: Rhou<tm1a(KOMP)Wtsi>/Rhou<tm1a(KOMP)Wtsi>
- Rnf187: Rnf187<em1(IMPC)J>/Rnf187<em1(IMPC)J>
- Rnl23: Rnl23/?
- Rnl25: Rnl25/?
- Rnl27: Rnl27/?
- Rnl29: Rnl29/?
- Rnl32: Rnl32/?
- Rnl43: Rnl43/?
- Rrm2b: Rrm2b<tm1Ynak>/Rrm2b<tm1Ynak> PMID:12858174; Rrm2b<Gt(OST85254)Lex>/Rrm2b<Gt(OST85254)Lex> PMID:15723268
- Rtn3: Rtn3<tm1Yanr>/Rtn3<tm1Yanr> PMID:35596061
- Rubcn: Rubcn<em1Dgre>/Rubcn<em1Dgre> PMID:27096368
- Samd3: Samd3<em1(IMPC)H>/Samd3<em1(IMPC)H>
- Scarb2: Scarb2<em2(IMPC)Tcp>/Scarb2<em2(IMPC)Tcp>
- Scarf1: Scarf1<tm1Tkms>/Scarf1<tm1Tkms> PMID:23892722
- Sclt1: Sclt1<Tg(CAG-sb10)1Dla>/Sclt1<Tg(CAG-sb10)1Dla> PMID:28486600
- Scube3: Scube3<m1Mhda>/Scube3<m1Mhda> PMID:27815347
- Sdc4: Sdc4<tm1Tmu>/Sdc4<tm1Tmu> PMID:11304570
- Sec24a: Sec24a<tm1a(KOMP)Wtsi>/Sec24a<tm1a(KOMP)Wtsi>
- Serpine1: Serpine1<tm1Mlg>/Serpine1<tm1Mlg> PMID:16735799
- Sgpl1: Sgpl1<Gt(ROSA)78Sor>/Sgpl1<Gt(ROSA)78Sor> PMID:17143286
- Sgsh: Sgsh<em3(IMPC)Tcp>/Sgsh<em3(IMPC)Tcp>
- Siglech: Siglech<tm1.1Cfg>/Siglech<tm1.1Cfg> PMID:23118208
- Sinhcaf (SIN3-HDAC complex associated factor): Sinhcaf<em1(IMPC)Ccpcz>/Sinhcaf<+>
- Slc12a1: Slc12a1<urehr3>/Slc12a1<urehr3> PMID:17264314; Slc12a1<urehr3>/Slc12a1<urehr3> PMID:20219826
- Slc14a1: Slc14a1<tm1Ask>/Slc14a1<tm1Ask> PMID:21849488
- Slc16a4: Slc16a4<tm2e(EUCOMM)Wtsi>/Slc16a4<tm2e(EUCOMM)Wtsi>
- Slc25a4: Slc25a4<tm1a(EUCOMM)Wtsi>/Slc25a4<tm1a(EUCOMM)Wtsi>
- Slc26a3: Slc26a3<tm1Sole>/Slc26a3<tm1Sole> PMID:17001077
- Slc38a3: Slc38a3<m1Ingm>/Slc38a3<m1Ingm> PMID:26490457
- Slc3a1: Slc3a1<tm1.1(KOMP)Vlcg>/Slc3a1<tm1.1(KOMP)Vlcg>
- Slc47a1: Slc47a1<tm1Kinu>/Slc47a1<tm1Kinu> PMID:19332510
- Slc4a1: Slc4a1<tm1Llp>/Slc4a1<tm1Llp> PMID:17409310
- Slc6a6: Slc6a6<em1(IMPC)Mbp>/Slc6a6<em1(IMPC)Mbp>
- Slc7a2 (solute carrier family 7 (cationic amino acid transporter, y+ system), member 2): Slc7a2<tm1b(EUCOMM)Hmgu>/Slc7a2<tm1b(EUCOMM)Hmgu>
- Slco2b1: Slco2b1<tm1d(KOMP)Wtsi>/Slco2b1<tm1d(KOMP)Wtsi> PMID:32114507
- Sms: Sms<tm1a(EUCOMM)Wtsi>/Y
- Snx3: Snx3<tm1.1(KOMP)Vlcg>/Snx3<+>
- Sod2: Sod2<tm1Cje>/Sod2<tm1Cje> PMID:11677043
- Sord: Sord<em1(IMPC)Ccpcz>/Sord<em1(IMPC)Ccpcz>
- Spp1: Spp1<tm1Rit>/Spp1<tm1Rit> PMID:10411681
- Sptb: Sptb<ja>/Sptb<ja> PMID:9373273
- Sptssb: Sptssb<tm1b(KOMP)Mbp>/Sptssb<tm1b(KOMP)Mbp>
- Sqstm1: Sqstm1<em1Kmts>/Sqstm1<+> PMID:37306101
- Stk39: Stk39<tm1Pawe>/Stk39<tm1Pawe> PMID:28442491
- Stx11: Stx11<em1(IMPC)Mbp>/Stx11<em1(IMPC)Mbp>
- Stx6: Stx6<em1(IMPC)H>/Stx6<em1(IMPC)H>
- Sult1c1: Sult1c1<tm1b(KOMP)Wtsi>/Sult1c1<tm1b(KOMP)Wtsi>
- Syt17: Syt17<tm1b(KOMP)Wtsi>/Syt17<tm1b(KOMP)Wtsi>
- Syt4: Syt4<em2(IMPC)H>/Syt4<em2(IMPC)H>
- Tagap1: Tagap1<em1(IMPC)Tcp>/Tagap1<em1(IMPC)Tcp>
- Tars3: Tars3<em1(IMPC)J>/Tars3<em1(IMPC)J>
- Tbl1xr1: Tbl1xr1<tm1b(EUCOMM)Hmgu>/Tbl1xr1<+>
- Tedc1: Tedc1<em1(IMPC)Tcp>/Tedc1<+>
- Tfap2b: Tfap2b<tm1Rbu>/Tfap2b<tm1Rbu> PMID:12695560
- Thra: Thra<tm1b(EUCOMM)Wtsi>/Thra<+>
- Timm8a1: Timm8a1<em1(IMPC)Tcp>/Y
- Tiparp (TCDD-inducible poly(ADP-ribose) polymerase): Tiparp<Gt(ROSA)79Sor>/Tiparp<Gt(ROSA)79Sor> PMID:17143286
- Tmem218 (transmembrane protein 218): Tmem218<Gt(OST40451)Lex>/Tmem218<Gt(OST40451)Lex> PMID:25161209
- Tmem86a: Tmem86a<tm1b(KOMP)Mbp>/Tmem86a<tm1b(KOMP)Mbp>
- Tmprss15: Tmprss15<tm1a(KOMP)Wtsi>/Tmprss15<tm1a(KOMP)Wtsi>
- Tnfaip1: Tnfaip1<tm1a(EUCOMM)Wtsi>/Tnfaip1<tm1a(EUCOMM)Wtsi>
- Tns2 (tensin 2): Tns2<nph>/Tns2<nph> PMID:2523501
- Trabd2b: Trabd2b<em2(IMPC)Ccpcz>/Trabd2b<em2(IMPC)Ccpcz>
- Tram1: Tram1<em1(IMPC)J>/Tram1<em1(IMPC)J>
- Trip13 (thyroid hormone receptor interactor 13): Trip13<tm1.1(KOMP)Vlcg>/Trip13<tm1.1(KOMP)Vlcg>
- Trp73: Trp73<em1(IMPC)H>/Trp73<+>
- Tspoap1: Tspoap1<em1(IMPC)H>/Tspoap1<em1(IMPC)H>
- Tulp3: Tulp3<m1Kflj>/Tulp3<m1Kflj> PMID:30799240
- Txnip: Txnip<tm1Jjy>/Txnip<tm1Jjy> PMID:16254043
- Ubl7 (ubiquitin-like 7 (bone marrow stromal cell-derived)): Ubl7<em1(IMPC)Tcp>/Ubl7<em1(IMPC)Tcp>
- Uchl1: Uchl1<tm1b(EUCOMM)Hmgu>/Uchl1<+>
- Umod: Umod<Urehd1>/Umod<+> PMID:17264314; Umod<urehr4>/Umod<urehr4> PMID:17264314; Umod<urehr4>/Umod<+> PMID:23748428; 5 more
- Uox: Uox<tm1Bay>/Uox<tm1Bay> PMID:11316859; Uox<in>/Uox<in> PMID:11474184; Uox<em1Cli>/Uox<em1Cli> PMID:28729031
- Upk2: Upk2<tm1Tsun>/Upk2<tm1Tsun> PMID:15611339
- Upk3a: Upk3a<tm1Tsun>/Upk3a<tm1Tsun> PMID:11085999
- urehr1: urehr1/urehr1 PMID:17264314
- Usp1: Usp1<tm1b(KOMP)Wtsi>/Usp1<tm1b(KOMP)Wtsi>
- Vegfa: Vegfa<tm1Pec>/Vegfa<tm1Pec> PMID:12039984
- Vsig4: Vsig4<tm1b(EUCOMM)Hmgu>/Vsig4<tm1b(EUCOMM)Hmgu>
- Wdr81: Wdr81<em1(IMPC)J>/Wdr81<+>
- Wiz: Wiz<em1(IMPC)Ccpcz>/Wiz<+>
- Wnt11: Wnt11<tm1.1(KOMP)Vlcg>/Wnt11<tm1.1(KOMP)Vlcg>
- Wwox: Wwox<tm1.1Mald>/Wwox<tm1.1Mald> PMID:19936220
- Wwtr1: Wwtr1<tm1Whun>/Wwtr1<tm1Whun> PMID:17251353
- Xdh: Xdh<tm1Fink>/Xdh<tm1Fink> PMID:15528468; Xdh<renf>/Xdh<renf> PMID:23024809
- Xylt2: Xylt2<tm1Meh>/Xylt2<tm1Meh> PMID:17517600
- Zbtb20: Zbtb20<tm1.1Wpjz>/Zbtb20<tm1.1Wpjz> PMID:19273596
- Zdhhc13: Zdhhc13<skc4>/Zdhhc13<skc4> PMID:20548961
- Zfp644: Zfp644<em1(IMPC)Ccpcz>/Zfp644<em1(IMPC)Ccpcz>
- Zfp950: Zfp950<Gt(ROSA)76Sor>/Zfp950<Gt(ROSA)76Sor> PMID:17143286
- Zscan10: Zscan10<Gt(285B6)1.1Cmhd>/Zscan10<Gt(285B6)1.1Cmhd> PMID:25111779
